Organism: Homo sapiens
Source: Harmonizome dataset GeneSigDB Published Gene Signatures
Set type: PubMedID
Association: gene-PubMedID associations by PubMedID of publication reporting gene signature
Measurement: association by data aggregation

Genes (57):
UBXN4, UBE2V2, CALM1, CAPRIN1, ANXA2, CYB5R3, XRCC6, PLS3, YWHAQ, DYNLT3, TMED2, HEXB, PGK1, TM9SF2, STT3A, SYPL1, TPM3, ETF1, ATP6V1E1, YWHAH, CTSL, SSR1, TMED9, LPGAT1, IDH1,
TSG101, ADM, PSMD14, BZW1, LAMP1, RNF4, TWF1, NPC1, S100A10, PTP4A2, FAM120A, PTGES3, VAT1, PPP1R11, PSMA1, CCNG2, RPN2, DSTN, ADAM9, YWHAB, ARF4, EIF4G2, BAG6, PTMA, CLIC1,
PDIA6, SPCS2, CDC42, RAB1A, SSR2, TMEM131, CBX3

Gene list: 14675778-Table3
Study: PMID:14675778
Link: http://genesigdb.org/genesigdb/signaturedetail.jsp?signatureId=14675778-Table3
